# DNA binding, bending

Organism: Macaca mulatta
Source: Gene Ontology annotations
Aspect: molecular function
Evidence codes: IEA electronic annotation; ISS sequence or structural similarity

The activity of binding selectively and non-covalently to and distorting the original structure of DNA, typically a straight helix, into a bend, or increasing the bend if the original structure was intrinsically bent due to its sequence.

Genes annotated directly (4):
- HMGA2 (high mobility group AT-hook 2): enables, ISS
- HMGB1 (high mobility group box 1): enables, ISS
- HMGB2 (high mobility group box 2): enables, IEA; ISS
- HMGB3 (high mobility group box 3): enables, ISS

Genes annotated directly: enables, IEA (5):
HHEX, TOP2A, TERF1, FOXC1, FOXD1

Further genes annotated to more specific terms (2):
- SAP30L (SAP30 like)
- PARP1 (poly(ADP-ribose) polymerase 1)

Identifier: GO:0008301
Synonyms: DNA bending activity; DNA bending involving DNA binding
Parent terms: is a DNA binding
Child terms with annotated genes: non-sequence-specific DNA binding, bending (4)
